Phenotype: abnormal renal protein reabsorption
Species: Mus musculus
Database: Mouse Genome Informatics, Mammalian Phenotype annotations of single-gene genotypes
Description: any anomaly in the process in which proteins are taken up from the collecting ducts and proximal and distal loops of the nephron
Identifier: MP:0011445
Synonyms: abnormal renal protein absorption
Parent terms: is a abnormal protein level; is a abnormal renal reabsorption

Genes whose perturbation gives this phenotype (4):
- Clcn5 (chloride channel, voltage-sensitive 5): Clcn5<tm1Gug>/Y PMID:11115837
- Kcnma1 (potassium large conductance calcium-activated channel, subfamily M, alpha member 1): Kcnma1<em3Gpt>/Kcnma1<em3Gpt> PMID:33346797
- Lrrc55 (leucine rich repeat containing 55): Lrrc55<em3Gpt>/Lrrc55<em3Gpt> PMID:33346797
- Slc15a2 (solute carrier family 15 (H+/peptide transporter), member 2): Slc15a2<tm1Dan>/Slc15a2<tm1Dan> PMID:12697824
